Macroglobulinemia
Homo sapiens, miEAA, MNDR precursor

microRNAs (529):
hsa-mir-302b, hsa-mir-1245a, hsa-mir-941-1, hsa-mir-1827, hsa-mir-422a, hsa-mir-3151, hsa-mir-493, hsa-mir-766, hsa-let-7c, hsa-mir-150, hsa-mir-455, hsa-mir-16-1, hsa-mir-548d-1, hsa-mir-1258, hsa-mir-1256, hsa-mir-138-2, hsa-mir-557, hsa-mir-370, hsa-mir-615, hsa-mir-3179-3, hsa-mir-1202, hsa-mir-421, hsa-mir-638, hsa-mir-194-1, hsa-mir-520c,
hsa-mir-30a, hsa-mir-342, hsa-mir-330, hsa-mir-3148, hsa-mir-367, hsa-mir-378g, hsa-mir-650, hsa-mir-340, hsa-mir-212, hsa-mir-500b, hsa-mir-147b, hsa-mir-99b, hsa-mir-218-1, hsa-mir-1231, hsa-mir-320b-2, hsa-mir-941-4, hsa-mir-29c, hsa-mir-561, hsa-let-7a-1, hsa-mir-196b, hsa-mir-483, hsa-mir-211, hsa-mir-1229, hsa-mir-130b, hsa-mir-224,
hsa-mir-202, hsa-mir-208a, hsa-mir-1183, hsa-mir-323a, hsa-mir-524, hsa-mir-655, hsa-mir-1260a, hsa-mir-450b, hsa-mir-217, hsa-mir-26a-2, hsa-mir-10a, hsa-mir-133a-1, hsa-mir-24-1, hsa-mir-153-2, hsa-mir-23b, hsa-mir-296, hsa-mir-410, hsa-mir-378d-2, hsa-mir-1-2, hsa-mir-9-1, hsa-mir-155, hsa-mir-501, hsa-mir-7-1, hsa-mir-526b, hsa-mir-31,
hsa-mir-26b, hsa-mir-365a, hsa-mir-518c, hsa-mir-4306, hsa-mir-605, hsa-mir-449a, hsa-mir-572, hsa-mir-320e, hsa-mir-567, hsa-mir-758, hsa-mir-640, hsa-let-7d, hsa-mir-301a, hsa-mir-192, hsa-mir-100, hsa-mir-512-1, hsa-mir-210, hsa-mir-513a-1, hsa-mir-520g, hsa-mir-616, hsa-mir-628, hsa-mir-575, hsa-mir-624, hsa-mir-22, hsa-mir-153-1,
hsa-mir-484, hsa-mir-379, hsa-mir-199a-1, hsa-mir-519a-1, hsa-mir-933, hsa-mir-1915, hsa-mir-760, hsa-mir-196a-1, hsa-mir-378f, hsa-mir-596, hsa-mir-106b, hsa-mir-140, hsa-let-7b, hsa-mir-378a, hsa-mir-142, hsa-mir-328, hsa-mir-329-1, hsa-mir-552, hsa-mir-181d, hsa-mir-300, hsa-mir-1302-4, hsa-mir-374b, hsa-mir-633, hsa-mir-93, hsa-mir-520b,
hsa-mir-326, hsa-mir-124-1, hsa-mir-125a, hsa-mir-143, hsa-mir-376c, hsa-mir-487a, hsa-mir-377, hsa-mir-1181, hsa-mir-378h, hsa-mir-532, hsa-mir-95, hsa-mir-663b, hsa-mir-1271, hsa-mir-632, hsa-mir-3179-2, hsa-mir-523, hsa-mir-718, hsa-mir-659, hsa-mir-375, hsa-mir-516b-1, hsa-mir-625, hsa-mir-29b-1, hsa-mir-19a, hsa-mir-1249, hsa-mir-4257,
hsa-mir-325, hsa-mir-2355, hsa-mir-302a, hsa-mir-148a, hsa-mir-198, hsa-mir-302e, hsa-mir-338, hsa-mir-521-1, hsa-mir-331, hsa-mir-516b-2, hsa-mir-302f, hsa-mir-152, hsa-mir-449c, hsa-mir-1207, hsa-mir-499b, hsa-mir-1299, hsa-mir-302c, hsa-mir-1285-1, hsa-mir-550a-1, hsa-mir-592, hsa-mir-1245b, hsa-mir-617, hsa-mir-451a, hsa-mir-1-1, hsa-mir-548a-1,
hsa-mir-125b-2, hsa-mir-494, hsa-mir-571, hsa-mir-509-2, hsa-mir-520a, hsa-mir-708, hsa-mir-526a-2, hsa-mir-34b, hsa-mir-450a-1, hsa-mir-29b-2, hsa-mir-429, hsa-mir-195, hsa-mir-509-3, hsa-mir-133a-2, hsa-mir-744, hsa-mir-646, hsa-mir-129-2, hsa-mir-324, hsa-mir-215, hsa-mir-382, hsa-mir-1266, hsa-mir-495, hsa-mir-126, hsa-mir-874, hsa-mir-34a,
hsa-mir-337, hsa-mir-1246, hsa-mir-218-2, hsa-mir-515-2, hsa-mir-648, hsa-mir-593, hsa-mir-1285-2, hsa-mir-149, hsa-mir-151a, hsa-mir-28, hsa-mir-92b, hsa-mir-124-2, hsa-mir-1275, hsa-mir-550b-1, hsa-mir-1302-8, hsa-mir-765, hsa-mir-339, hsa-mir-1302-3, hsa-mir-3179-1, hsa-mir-378d-1, hsa-mir-200c, hsa-mir-151b, hsa-mir-361, hsa-mir-516a-1, hsa-mir-101-1,
hsa-mir-3130-2, hsa-mir-885, hsa-mir-431, hsa-mir-548c, hsa-mir-320b-1, hsa-mir-27b, hsa-mir-18a, hsa-mir-711, hsa-mir-222, hsa-mir-542, hsa-mir-23a, hsa-mir-32, hsa-mir-98, hsa-mir-642b, hsa-mir-378e, hsa-mir-101-2, hsa-mir-16-2, hsa-mir-433, hsa-mir-514a-2, hsa-mir-129-1, hsa-mir-520h, hsa-mir-548b, hsa-mir-519b, hsa-mir-423, hsa-let-7g,
hsa-mir-518f, hsa-mir-1297, hsa-mir-1227, hsa-mir-1296, hsa-mir-518a-2, hsa-mir-147a, hsa-mir-205, hsa-mir-139, hsa-mir-1179, hsa-mir-34c, hsa-mir-33b, hsa-mir-132, hsa-mir-570, hsa-mir-3196, hsa-mir-1233-2, hsa-mir-200b, hsa-mir-127, hsa-mir-491, hsa-mir-657, hsa-mir-509-1, hsa-mir-612, hsa-mir-124-3, hsa-mir-516a-2, hsa-mir-514a-1, hsa-mir-185,
hsa-mir-301b, hsa-mir-497, hsa-mir-181b-2, hsa-mir-451b, hsa-mir-527, hsa-mir-660, hsa-mir-223, hsa-mir-503, hsa-mir-378c, hsa-mir-424, hsa-mir-15a, hsa-mir-302d, hsa-mir-378b, hsa-mir-1471, hsa-mir-675, hsa-mir-373, hsa-mir-297, hsa-mir-105-2, hsa-mir-136, hsa-mir-21, hsa-mir-17, hsa-mir-1302-2, hsa-mir-133b, hsa-mir-106a, hsa-mir-103b-2,
hsa-mir-1323, hsa-mir-647, hsa-mir-190a, hsa-mir-432, hsa-mir-544a, hsa-mir-3940, hsa-mir-518b, hsa-mir-183, hsa-mir-550a-3, hsa-mir-3186, hsa-mir-378i, hsa-mir-502, hsa-mir-583, hsa-mir-550a-2, hsa-mir-25, hsa-mir-621, hsa-mir-1286, hsa-mir-141, hsa-mir-26a-1, hsa-mir-629, hsa-let-7f-1, hsa-mir-941-3, hsa-mir-519e, hsa-mir-942, hsa-mir-320a,
hsa-mir-610, hsa-mir-595, hsa-mir-513a-2, hsa-mir-490, hsa-mir-362, hsa-mir-181b-1, hsa-mir-105-1, hsa-mir-30c-1, hsa-mir-938, hsa-mir-363, hsa-mir-144, hsa-mir-569, hsa-mir-454, hsa-mir-329-2, hsa-mir-522, hsa-mir-513b, hsa-mir-564, hsa-mir-944, hsa-mir-668, hsa-mir-602, hsa-mir-15b, hsa-mir-27a, hsa-mir-411, hsa-mir-33a, hsa-mir-208b,
hsa-mir-544b, hsa-mir-661, hsa-mir-148b, hsa-mir-128-2, hsa-mir-591, hsa-mir-658, hsa-mir-517c, hsa-mir-488, hsa-mir-92a-1, hsa-mir-1233-1, hsa-mir-574, hsa-mir-103b-1, hsa-mir-767, hsa-mir-506, hsa-mir-92a-2, hsa-mir-30e, hsa-mir-383, hsa-mir-193a, hsa-mir-548d-2, hsa-mir-30b, hsa-mir-191, hsa-mir-134, hsa-mir-599, hsa-mir-452, hsa-mir-505,
hsa-mir-603, hsa-mir-551a, hsa-mir-519d, hsa-mir-1228, hsa-mir-376b, hsa-mir-146b, hsa-mir-539, hsa-mir-1303, hsa-mir-299, hsa-mir-2861, hsa-mir-637, hsa-mir-365b, hsa-mir-206, hsa-mir-512-2, hsa-mir-1469, hsa-mir-376a-2, hsa-mir-320d-2, hsa-mir-135a-2, hsa-mir-190b, hsa-mir-323b, hsa-mir-515-1, hsa-mir-1301, hsa-mir-449b, hsa-mir-499a, hsa-mir-103a-1,
hsa-mir-130a, hsa-mir-526a-1, hsa-mir-636, hsa-mir-137, hsa-mir-622, hsa-mir-371a, hsa-mir-24-2, hsa-mir-520e, hsa-mir-520d, hsa-mir-513c, hsa-mir-1224, hsa-mir-99a, hsa-mir-96, hsa-mir-181a-1, hsa-mir-922, hsa-mir-188, hsa-mir-10b, hsa-mir-548a-3, hsa-mir-489, hsa-mir-519c, hsa-mir-1293, hsa-mir-3163, hsa-mir-107, hsa-mir-103a-2, hsa-mir-1305,
hsa-mir-608, hsa-mir-514a-3, hsa-mir-642a, hsa-mir-186, hsa-mir-193b, hsa-mir-128-1, hsa-mir-346, hsa-mir-199b, hsa-mir-374a, hsa-mir-197, hsa-mir-519a-2, hsa-mir-1302-5, hsa-mir-510, hsa-mir-181a-2, hsa-mir-187, hsa-mir-671, hsa-mir-1302-7, hsa-mir-216a, hsa-mir-135a-1, hsa-mir-548a-2, hsa-mir-492, hsa-mir-517a, hsa-mir-199a-2, hsa-mir-154, hsa-mir-498,
hsa-mir-601, hsa-mir-518e, hsa-mir-873, hsa-mir-122, hsa-mir-1322, hsa-mir-504, hsa-mir-345, hsa-mir-376a-1, hsa-mir-200a, hsa-mir-20b, hsa-mir-30d, hsa-let-7e, hsa-mir-30c-2, hsa-mir-1302-1, hsa-mir-320c-2, hsa-mir-335, hsa-mir-29a, hsa-mir-19b-1, hsa-mir-409, hsa-mir-9-3, hsa-mir-7-3, hsa-mir-584, hsa-let-7a-3, hsa-let-7i, hsa-mir-487b,
hsa-mir-204, hsa-mir-450a-2, hsa-mir-485, hsa-mir-520f, hsa-mir-138-1, hsa-mir-550b-2, hsa-mir-384, hsa-mir-500a, hsa-mir-2110, hsa-mir-1302-6, hsa-mir-508, hsa-mir-18b, hsa-mir-448, hsa-mir-577, hsa-mir-1909, hsa-mir-221, hsa-mir-518a-1, hsa-let-7f-2, hsa-mir-525, hsa-mir-20a, hsa-mir-630, hsa-mir-194-2, hsa-mir-614, hsa-mir-425, hsa-mir-381,
hsa-mir-598, hsa-mir-3130-1, hsa-mir-1234, hsa-mir-9-2, hsa-mir-135b, hsa-mir-145, hsa-mir-369, hsa-mir-216b, hsa-mir-521-2, hsa-mir-181c, hsa-mir-182, hsa-mir-320d-1, hsa-mir-372, hsa-mir-146a, hsa-mir-298, hsa-let-7a-2, hsa-mir-507, hsa-mir-1273c, hsa-mir-125b-1, hsa-mir-590, hsa-mir-320c-1, hsa-mir-7-2, hsa-mir-1290, hsa-mir-214, hsa-mir-19b-2,
hsa-mir-184, hsa-mir-196a-2, hsa-mir-652, hsa-mir-663a
